CHST13 (Homo sapiens): relations recorded in curated interaction databases

CHST13 interacts with BIRC3 (BioGRID) [PMID 30948266]; C3orf52 (IntAct/BioGRID) [PMID 32296183]; NUCB1 (BioGRID) [PMID 33961781]; PCSK1N (BioGRID) [PMID 33961781]; ZRANB1 (BioGRID) [PMID 35944360].